GO term: alpha-1,4-mannosyltransferase activity
Species: Caenorhabditis elegans
Database: Gene Ontology annotations
Description: Catalysis of the transfer of a mannose residue to an oligosaccharide, forming an alpha-(1->4) linkage.
Identifier: GO:0051751
Parent terms: is a mannosyltransferase activity
Child terms with annotated genes: dol-P-Man:GlcN-acyl-PI alpha-1,4-mannosyltransferase activity (1)
Aspect: molecular function
Evidence codes: IEA electronic annotation

Genes annotated directly (1):
- pigm-1 (GPI alpha-1,4-mannosyltransferase I, catalytic subunit): enables, IEA
